# REACTOME_COBALAMIN_CBL_VITAMIN_B12_TRANSPORT_AND_METABOLISM

Organism: Mus musculus
Source: MSigDB 2026.2.Mm, Reactome pathways

Cobalamin (Cbl, vitamin B12) transport and metabolism

Members (15):
Ldlrap1, Mmab, Cblif, Mmut, Mmadhc, Mtrr, Tcn2, Abcc1, Lrp2, Mmachc, Gm19410, Lmbrd1, Mmaa, Mtr, Abcd4

Exact source: R-MMU-196741
